nuclear type mitochondrial complex I deficiency 24
Xenopus tropicalis, Alliance of Genome Resources disease annotations

A nuclear type mitochondrial complex I deficiency that has material basis in homozygous or compound heterozygous mutation in the NDUFB9 gene on chromosome 8q24.13.

Identifier: DOID:0112079
Synonyms: MC1DN24; NDUFB9-RELATED CONDITION
Parent terms: is a autosomal recessive disease; is a nuclear type mitochondrial complex I deficiency
Evidence codes: IEA electronic annotation

Associated genes (1):
- ndufb9 (NADH:ubiquinone oxidoreductase subunit B9): implicated via orthology, IEA based on NDUFB9 (Hsa)
